# zinc ion transmembrane transporter activity (GO:0005385)

Organism: Drosophila melanogaster
Source: FlyEnrichr library GO Molecular Function 2018
Set type: genes annotated to a Gene Ontology molecular function

Genes (15):
Zip89B ZnT77C ZnT86D Trpm ZnT35C Zip48C ZnT63C Zip42C ZnT33D Zip99C Zip88E foi Catsup Zip71B ZnT41F
